Organism: Homo sapiens
Source: miEAA, miRBase Seed family mature

microRNAs (1):
hsa-miR-651-3p

microRNA set: AAGGAAA
